Transcription factor: ZBED3 (zinc finger BED-type containing 3)
Species: Homo sapiens
Database: ChEA3 tissue library, heart
Content: genes co-expressed with the factor in samples of this tissue

Co-expressed genes (300):
SIAH1 ITFG2 CHTOP PRKAB1 MYADM TUBA1B PA2G4 DGCR8 EIF4ENIF1 RBM4B RP11-384K6.6 RP11-15H20.8 TMEM254 BACH2 STAM CENPN LRRC37BP1 TNFRSF13C AFG3L1P RP11-167N24.3 AC007875.2 PDPR PCGF3 PSPC1 DET1
DCP1A CSNK2A1 PDPK1 TAF5L PRDM2 GTF2IP12 WDR77 USP30 ERVK3-1 HNRNPA1L2 SUV39H1 EAF1 MYG1 RP11-113C12.4 UTP4 ZNF778 GTF2IP20 CLUHP3 CDC123 DONSON IK MRPS31P5 KCNN2 RAD52 NFATC3
SETMAR AP000350.6 NAA60 SMAD1 NOL10 ZNF256 XKR5 ST7 NBPF1 CCDC150P1 LINC00680 KCTD13 INTS12 VPS52 FBXW8 METTL17 HSPA14 PSMD7 ZSCAN32 TRPV6 ZKSCAN7 FBXO25 TIRAP BPHL ALOX12P2
ZNRF2P2 TCTN2 RBFA ZC3H10 OBI1 ZKSCAN2 ZC3H12B PRDM4 ALG10 LRRC37B CCND2 ZNF154 RP11-1277A3.2 NUP214 PRICKLE2 COX20 LHX4 RP11-274B21.2 ZNF629 MON1B UBE2L3 EIF4E2 CLCN6 MED6 HAUS5
PCBP2 FAM149B1 MTERF1 SLC35F4 SAXO2 DYNAP FAM86B1 GFOD3P EXOC3L2 ZNF140 PAX9 RPP38 RP11-303G3.6 KIF28P MED27 SPDYE5 SNAPC5 ABO ARMCX4 NSFL1C ZNF275 PVRIG RNF32 VSTM2A ZNF571
C14orf93 MYB AP4B1 RP13-726E6.2 PRICKLE1 USP10 ZBTB45 CLSTN2 TET3 TIMM23B SGO1 KDM4D SLC71A3P BMS1 ZNRF1 FAM86C1P ELOA SELENON RCL1 SENP8 RP11-345P4.6 ZNF701 GPS2 MTRF1L RP11-504P24.3
SUZ12P1 XX-CR54.1 POLR1HASP GLUD1P3 RP1-283E3.4 DMAC2L CDK2 RNF185 GLYATL1 MAL2 PHKG2 ERVMER34-1 HNRNPA1P14 AC010980.2 AGAP6 CFAP20 IFT38 PABPC4 SPDYE1 GPN1 SLC38A3 ZNF174 EPC1 MRPS2 CFAP44
RNF166 ZFAT CHRNA5 SLX4 KIF9 CENPBD1P ZNF337 TRAF3IP3 CTD-2666L21.2 CTD-2116N17.1 PHB1P9 CRAMP1 MSH5-SAPCD1 SHISAL2A ATP6AP1L RRN3P3 GRM3 ZNF267 BEST4 PARGP1 MDP1 NBDY BEND3 GTF2IP7 RP11-646I6.3
FOXK2 MED11 ACSF3 KHDRBS2 THUMPD3 DDX19B SUGT1P2 ODF2 RP11-949J7.8 INCA1 VDAC1P8 USP3 RP1-274L7.4 ZNF232 ATXN7L3B KCTD14 TMEM128 ZDHHC4 PHB1 RP11-392E22.9 ZNF433 APOBEC3F EMG1 BPIFB9P CSNK1G1
MLLT11 KRTAP5-11 ZNF19 FTH1P4 KDM8 BMS1P4 BRI3BP ZNF550 CFAP92 THTPA CASP8AP2 MRPS31 RP11-74C1.2 NLRP11 CHCHD5 DNAAF4 SLC13A4 ANKEF1 EFR3B ZNF512 NKAPP1 PIGBOS1 RP11-123K3.4 AC006116.20 OAZ3
SIGLEC6 MRPL36 RP11-330M2.4 SPIN4 PRR4 CDC14A ARIH2 OSGEPL1 SNX18P3 RP5-1173I20.1 EEF2KMT RBM48 PARG RP11-551L14.8 AGAP4 ATP13A4 TPH1 AC004980.9 FAM53C AMZ1 EXO5 OGFOD2 CCT6A3P STIM2 CERS6
NOL12 HMGN2P46 RP5-1065J22.4 SLC24A4 YTHDF3 RP11-27I1.4 SLC47A1 OVCA2 FUT4 COG7 STRIP1 IFNAR2 PTPRVP PIK3R6 RCAN3 ENPP7P8 PDXDC1 MRPS6 MRPS31P4 LRRC8B ZNF22 MOSMO SLC16A6 CIBAR1 SDHAP1
